Organism: Mus musculus
Source: Gene Ontology annotations
Aspect: biological process
Evidence codes: IDA direct assay; IEA electronic annotation; IMP mutant phenotype; ISO sequence orthology; ISS sequence or structural similarity

Genes annotated directly (12):
- Gucy1b1 (guanylate cyclase 1, soluble, beta 1): involved in, ISS
- Aqp1 (aquaporin 1): involved in, IEA; ISO
- Dpep1 (dipeptidase 1): involved in, ISS
- Kcnc2 (potassium voltage gated channel, Shaw-related subfamily, member 2): involved in, ISS; ISO
- Bcar1 (breast cancer anti-estrogen resistance 1): involved in, ISO
- Mapk8 (mitogen-activated protein kinase 8): acts upstream of or within, IMP (occurs in fibroblast) PMID:18007661
- Traf2 (TNF receptor-associated factor 2): acts upstream of or within, IMP (occurs in fibroblast) PMID:18007661
- Hnrnpd (heterogeneous nuclear ribonucleoprotein D): involved in, ISO
- Thbs1 (thrombospondin 1): acts upstream of or within, IMP PMID:16150726
- Ccna2 (cyclin A2): involved in, IEA
- Atp5f1a (ATP synthase F1 subunit alpha): involved in, IEA
- Foxo1 (forkhead box O1): involved in, IDA PMID:21196578

Genes annotated directly: involved in, ISO; IEA (5):
Ptpn1, Crk, Rasd1, Mtr, Cflar

GO term: cellular response to nitric oxide
Any process that results in a change in state or activity of a cell (in terms of movement, secretion, enzyme production, gene expression, etc.) as a result of a nitric oxide stimulus.
Identifier: GO:0071732
Parent terms: is a response to nitric oxide; is a cellular response to oxygen-containing compound; is a cellular response to reactive nitrogen species
